Organism: Homo sapiens
Source: Human Phenotype Ontology gene annotations

Genes with this phenotype in their diseases (110):
- NUMA1 (nuclear mitotic apparatus protein 1): Acute promyelocytic leukemia (ORPHA:520, occasional)
- G6PD (glucose-6-phosphate dehydrogenase): anemia, nonspherocytic hemolytic, due to G6PD deficiency (OMIM:300908)
- ABL1 (ABL proto-oncogene 1, non-receptor tyrosine kinase): Chronic myeloid leukemia (ORPHA:521, frequent)
- NR3C1 (nuclear receptor subfamily 3 group C member 1): Cushing disease (ORPHA:96253, frequent)
- LIG4 (DNA ligase 4): LIG4 syndrome (ORPHA:99812, occasional)
- MEFV (MEFV innate immunity regulator, pyrin): autosomal recessive familial Mediterranean fever (OMIM:249100); Sweet syndrome (ORPHA:3243, frequent); Familial Mediterranean fever (ORPHA:342, frequent)
- ADA (adenosine deaminase): Omenn syndrome (ORPHA:39041, frequent)
- USP8 (ubiquitin specific peptidase 8): Cushing disease (ORPHA:96253, frequent)
- IL2RG (interleukin 2 receptor subunit gamma): Omenn syndrome (ORPHA:39041, frequent)
- RAG1 (recombination activating 1): Omenn syndrome (ORPHA:39041, frequent); Omenn syndrome (OMIM:603554, 2/2)
- KIT (KIT proto-oncogene, receptor tyrosine kinase): Systemic mastocytosis with associated hematologic neoplasm (ORPHA:98849, frequent)
- STAT2 (signal transducer and activator of transcription 2): pseudo-TORCH syndrome 3 (OMIM:618886, 1/1)
- NLRP12 (NLR family pyrin domain containing 12): familial cold autoinflammatory syndrome 2 (OMIM:611762, 3/3)
- HMOX1 (heme oxygenase 1): Heme oxygenase-1 deficiency (ORPHA:562509, frequent)
- TBL1XR1 (TBL1X/Y related 1): Acute promyelocytic leukemia (ORPHA:520, occasional)
- DCLRE1C (DNA cross-link repair 1C): Omenn syndrome (ORPHA:39041, frequent); Omenn syndrome (OMIM:603554, 2/2)
- IL7R (interleukin 7 receptor): Omenn syndrome (ORPHA:39041, frequent)
- SUPT7L (SPT7 like, STAGA complex subunit gamma): FISCHER-ZIRNSAK PROGEROID SYNDROME (OMIM:621130, 1/1)
- IKZF2 (IKAROS family zinc finger 2): immunodysregulation with variable immunodeficiency and autoimmunity (OMIM:621233, 1/1)
- TNFRSF1A (TNF receptor superfamily member 1A): Tumor necrosis factor receptor 1 associated periodic syndrome (ORPHA:32960, frequent)
- CBL (Cbl proto-oncogene): Aggressive systemic mastocytosis (ORPHA:98850, frequent)
- IFNGR1 (interferon gamma receptor 1): immunodeficiency 27A (OMIM:209950)
- RAG2 (recombination activating 2): Omenn syndrome (ORPHA:39041, frequent); Omenn syndrome (OMIM:603554, 2/2)
- NLRP3 (NLR family pyrin domain containing 3): CINCA syndrome (ORPHA:1451, frequent); Muckle-Wells syndrome (OMIM:191900, 11/11); CINCA syndrome (OMIM:607115, 6/6); 1 more
- ASXL1 (ASXL transcriptional regulator 1): Aggressive systemic mastocytosis (ORPHA:98850, frequent); Systemic mastocytosis with associated hematologic neoplasm (ORPHA:98849, frequent)
- TLR3 (toll like receptor 3): Herpes simplex virus encephalitis (ORPHA:1930, frequent)
- SLC35C1 (solute carrier family 35 member C1): Leukocyte adhesion deficiency type II (ORPHA:99843, very frequent)
- PSMB9 (proteasome 20S subunit beta 9): proteasome-associated autoinflammatory syndrome 6 (OMIM:620796, 2/3)
- UNC93B1 (unc-93B1 regulator of TLR signaling): Herpes simplex virus encephalitis (ORPHA:1930, frequent)
- MICU1 (mitochondrial calcium uptake 1): proximal myopathy with extrapyramidal signs (OMIM:615673, 1/1)
- CDH23 (cadherin related 23): Cushing disease (ORPHA:96253, frequent)
- IL27RA (interleukin 27 receptor subunit alpha): Immunodeficiency 134 (Epstein-Barr virus-specific) (OMIM:621405, 1/1)
- RARA (retinoic acid receptor alpha): Acute promyelocytic leukemia (ORPHA:520, occasional)
- BCR (BCR activator of RhoGEF and GTPase): Chronic myeloid leukemia (ORPHA:521, frequent)
- PSMB10 (proteasome 20S subunit beta 10): Omenn syndrome (ORPHA:39041, frequent)
- RBCK1 (RANBP2-type and C3HC4-type zinc finger containing 1): polyglucosan body myopathy 1 with or without immunodeficiency (OMIM:615895, 1/3)
- LACC1 (laccase domain multifunctional purine nucleosidase 1): juvenile arthritis due to defect in LACC1 (OMIM:618795, 13/13)
- CALR (calreticulin): Primary myelofibrosis (ORPHA:824, occasional); Essential thrombocythemia (ORPHA:3318, occasional)
- LYN (LYN proto-oncogene, Src family tyrosine kinase): autoinflammatory disease, systemic, with vasculitis (OMIM:620376, 2/2)
- WAS (WASP actin nucleation promoting factor): Wiskott-Aldrich syndrome (OMIM:301000, 1/1)
- TICAM1 (TIR domain containing adaptor molecule 1): Herpes simplex virus encephalitis (ORPHA:1930, frequent)
- TET2 (tet methylcytosine dioxygenase 2): Aggressive systemic mastocytosis (ORPHA:98850, frequent); Systemic mastocytosis with associated hematologic neoplasm (ORPHA:98849, frequent); Primary myelofibrosis (ORPHA:824, occasional); 2 more
- SHARPIN (SHANK associated RH domain interactor): autoinflammation with episodic fever and immune dysregulation (OMIM:620795, 1/1)
- OAS1 (2'-5'-oligoadenylate synthetase 1): pulmonary alveolar proteinosis with hypogammaglobulinemia (OMIM:618042, 5/5)
- ADA2 (adenosine deaminase 2): deficiency of adenosine deaminase 2 (OMIM:615688, 1/15)
- CASR (calcium sensing receptor): Autosomal dominant hereditary chronic pancreatitis (ORPHA:676, very frequent)
- TRPV6 (transient receptor potential cation channel subfamily V member 6): Autosomal dominant hereditary chronic pancreatitis (ORPHA:676, very frequent)
- IL36RN (interleukin 36 receptor antagonist): psoriasis 14, pustular (OMIM:614204, 16/16); Generalized pustular psoriasis (ORPHA:247353, frequent)
- HMGCL (3-hydroxy-3-methylglutaryl-CoA lyase): 3-hydroxy-3-methylglutaric aciduria (ORPHA:20, occasional)
- AGR2 (anterior gradient 2, protein disulphide isomerase family member): respiratory infections, recurrent, and failure to thrive with or without diarrhea (OMIM:620233, 2/13)
- ZPR1 (ZPR1 zinc finger): growth restriction, hypoplastic kidneys, alopecia, and distinctive facies (OMIM:619321, 3/3)
- IL37 (interleukin 37): inflammatory bowel disease (infantile ulcerative colitis) 31, autosomal recessive (OMIM:619398, 1/1)
- RMRP (RNA component of mitochondrial RNA processing endoribonuclease): Omenn syndrome (ORPHA:39041, frequent)
- JAK2 (Janus kinase 2): Primary myelofibrosis (ORPHA:824, occasional); Polycythemia vera (ORPHA:729, occasional); polycythemia vera (OMIM:263300); 1 more
- MPL (MPL proto-oncogene, thrombopoietin receptor): Primary myelofibrosis (ORPHA:824, occasional); Essential thrombocythemia (ORPHA:3318, occasional)
- AP1S3 (adaptor related protein complex 1 subunit sigma 3): Generalized pustular psoriasis (ORPHA:247353, frequent)
- LPIN2 (lipin 2): Majeed syndrome (ORPHA:77297, frequent)
- ATRX (ATRX chromatin remodeler): Cushing disease (ORPHA:96253, frequent)
- FIP1L1 (factor interacting with PAPOLA and CPSF1): Acute promyelocytic leukemia (ORPHA:520, occasional)
- ACAT1 (acetyl-CoA acetyltransferase 1): Beta-ketothiolase deficiency (ORPHA:134, frequent)
- ZBTB16 (zinc finger and BTB domain containing 16): Acute promyelocytic leukemia (ORPHA:520, occasional)
- ARPC5 (actin related protein 2/3 complex subunit 5): immunodeficiency 113 with autoimmunity and autoinflammation (OMIM:620565, 2/2)
- SH2B3 (SH2B adaptor protein 3): Essential thrombocythemia (ORPHA:3318, occasional)
- ANKRD26 (ankyrin repeat domain 26): thrombocytopenia 2 (OMIM:188000)
- SALL4 (spalt like transcription factor 4): IVIC syndrome (ORPHA:2307, occasional); IVIC syndrome (OMIM:147750)
- PRKAR1A (protein kinase cAMP-dependent type I regulatory subunit alpha): Acute promyelocytic leukemia (ORPHA:520, occasional)
- SF3B1 (splicing factor 3b subunit 1): Acquired idiopathic sideroblastic anemia (ORPHA:75564, very rare)
- PML (PML nuclear body scaffold): Acute promyelocytic leukemia (ORPHA:520, occasional)
- IFNG (interferon gamma): immunodeficiency 69 (OMIM:618963, 2/2)
- STAT3 (signal transducer and activator of transcription 3): Acute promyelocytic leukemia (ORPHA:520, occasional)
- OTULIN (OTU deubiquitinase with linear linkage specificity): autoinflammation, panniculitis, and dermatosis syndrome, autosomal recessive (OMIM:617099, 3/3); autoinflammation, panniculitis, and dermatosis syndrome, autosomal dominant (OMIM:621030, 1/1)
- PRSS1 (serine protease 1): Autosomal dominant hereditary chronic pancreatitis (ORPHA:676, very frequent)
- TTC7A (tetratricopeptide repeat domain 7A): gastrointestinal defects and immunodeficiency syndrome 1 (OMIM:243150, 1/1)
- TP53 (tumor protein p53): Cushing disease (ORPHA:96253, frequent); Essential thrombocythemia (ORPHA:3318, occasional)
- CASK (calcium/calmodulin dependent serine protein kinase): anemia, nonspherocytic hemolytic, due to G6PD deficiency (OMIM:300908)
- TRAF3 (TNF receptor associated factor 3): Herpes simplex virus encephalitis (ORPHA:1930, frequent)
- PKHD1 (PKHD1 ciliary IPT domain containing fibrocystin/polyductin): Caroli disease (ORPHA:53035, occasional)
- NPM1 (nucleophosmin 1): Acute promyelocytic leukemia (ORPHA:520, occasional)
- HBB (hemoglobin subunit beta): sickle cell disease (OMIM:603903); Sickle cell anemia (ORPHA:232, frequent); Beta-thalassemia intermedia (ORPHA:231222, occasional)
- NBN (nibrin): Nijmegen breakage syndrome (OMIM:251260, 1/1)
- CTRC (chymotrypsin C): Autosomal dominant hereditary chronic pancreatitis (ORPHA:676, very frequent)
- USP48 (ubiquitin specific peptidase 48): Cushing disease (ORPHA:96253, frequent)
- REL (REL proto-oncogene, NF-kB subunit): immunodeficiency 92 (OMIM:619652, 1/1)
- TBK1 (TANK binding kinase 1): Herpes simplex virus encephalitis (ORPHA:1930, frequent)
- CPA1 (carboxypeptidase A1): Autosomal dominant hereditary chronic pancreatitis (ORPHA:676, very frequent)
- GATA1 (GATA binding protein 1): transient myeloproliferative syndrome (OMIM:159595)
- STAT5B (signal transducer and activator of transcription 5B): Acute promyelocytic leukemia (ORPHA:520, occasional)
- IKBKG (inhibitor of nuclear factor kappa B kinase regulatory subunit gamma): Incontinentia pigmenti (ORPHA:464, occasional); incontinentia pigmenti (OMIM:308300)
- MVK (mevalonate kinase): hyperimmunoglobulinemia D with periodic fever (OMIM:260920); mevalonic aciduria (OMIM:610377, 3/3)
- PTPN6 (protein tyrosine phosphatase non-receptor type 6): Sweet syndrome (ORPHA:3243, frequent)
- RUNX1 (RUNX family transcription factor 1): Aggressive systemic mastocytosis (ORPHA:98850, frequent); Chronic myeloid leukemia (ORPHA:521, frequent)
- CHD7 (chromodomain helicase DNA binding protein 7): Omenn syndrome (ORPHA:39041, frequent)
- NUDCD3 (NudC domain containing 3): Omenn syndrome (ORPHA:39041, frequent)
- DOCK11 (dedicator of cytokinesis 11): autoinflammatory disease, multisystem, with immune dysregulation, X-linked (OMIM:301109, 2/4)
- RBM8A (RNA binding motif protein 8A): thrombocytopenia-absent radius syndrome (OMIM:274000, 62%)
- TGFB1 (transforming growth factor beta 1): inflammatory bowel disease, immunodeficiency, and encephalopathy (OMIM:618213, 1/3)
- RAC2 (Rac family small GTPase 2): neutrophil immunodeficiency syndrome (OMIM:608203, 1/1); Infantile LAD-like disease due to RAC2 deficiency (ORPHA:183707, very frequent)
- GATA2 (GATA binding protein 2): GATA2 deficiency spectrum (ORPHA:228423, occasional)
- PRSS2 (serine protease 2): Autosomal dominant hereditary chronic pancreatitis (ORPHA:676, very frequent)
- ITGB2 (integrin subunit beta 2): leukocyte adhesion deficiency 1 (OMIM:116920, 32/32)
- OSTM1 (osteoclastogenesis associated transmembrane protein 1): autosomal recessive osteopetrosis 5 (OMIM:259720, 1/1)
- FERMT3 (FERM domain containing kindlin 3): leukocyte adhesion deficiency 3 (OMIM:612840)
- IRF2BP2 (interferon regulatory factor 2 binding protein 2): Acute promyelocytic leukemia (ORPHA:520, occasional)
- CYP2R1 (cytochrome P450 family 2 subfamily R member 1): Hypocalcemic vitamin D-dependent rickets (ORPHA:289157, occasional)
- PIK3CD (phosphatidylinositol-4,5-bisphosphate 3-kinase catalytic subunit delta): immunodeficiency 14b, autosomal recessive (OMIM:619281, 1/1)
- CYP27B1 (cytochrome P450 family 27 subfamily B member 1): Hypocalcemic vitamin D-dependent rickets (ORPHA:289157, occasional)
- BRAF (B-Raf proto-oncogene, serine/threonine kinase): Cushing disease (ORPHA:96253, frequent)
- SRSF2 (serine and arginine rich splicing factor 2): Aggressive systemic mastocytosis (ORPHA:98850, frequent); Systemic mastocytosis with associated hematologic neoplasm (ORPHA:98849, frequent)
- BCOR (BCL6 corepressor): Acute promyelocytic leukemia (ORPHA:520, occasional)
- NABP1 (nucleic acid binding protein 1): Acute promyelocytic leukemia (ORPHA:520, occasional)

Phenotype: Increased total leukocyte count
An abnormal increase in the number of leukocytes in the blood.
Identifier: HP:0001974
Synonyms: Elevated white blood count; High white blood count; Increased blood leukocyte number; Leukocytosis
Parent terms: is a Abnormal leukocyte count
Child terms with annotated genes: Hyperleukocytosis (1)
